# Adrenal Cortex Hormones

Organism: Homo sapiens
Source: Enrichr library PhenGenI Association 2021
Set type: genes mapped to variants associated with a trait
Resource: https://www.ncbi.nlm.nih.gov/gap/phegeni

Genes (35):
- ACKR3 (atypical chemokine receptor 3)
- ALLC (allantoicase)
- COPS8 (COP9 signalosome subunit 8)
- CRNDE (colorectal neoplasia differentially expressed)
- CYSLTR2 (cysteinyl leukotriene receptor 2)
- DPP6 (dipeptidyl peptidase like 6)
- ELK3 (ETS transcription factor ELK3)
- FBXL7 (F-box and leucine rich repeat protein 7)
- HNRNPA1P31 (heterogeneous nuclear ribonucleoprotein A1 pseudogene 31)
- IRX3 (iroquois homeobox 3)
- KC6 (keratoconus gene 6)
- KIAA0825 (KIAA0825)
- LINC00395 (long independently transcribed non-coding RNA 395)
- LINC00462 (long independently transcribed non-coding RNA 462)
- LINC01298 (long independently transcribed non-coding RNA 1298)
- LINC01387 (long independently transcribed non-coding RNA 1387)
- MAP3K7 (mitogen-activated protein kinase kinase kinase 7)
- MIR30D (microRNA 30d)
- MIR4643 (microRNA 4643)
- PABPC1P10 (poly(A) binding protein cytoplasmic 1 pseudogene 10)
- PLCH1-AS1 (PLCH1 antisense RNA 1)
- PLEKHF2 (pleckstrin homology and FYVE domain containing 2)
- PPP1R3B (protein phosphatase 1 regulatory subunit 3B)
- PTPRT (protein tyrosine phosphatase receptor type T)
- RPL12P11 (ribosomal protein L12 pseudogene 11)
- RPL17P45 (ribosomal protein L17 pseudogene 45)
- RPL23AP56 (ribosomal protein L23a pseudogene 56)
- RPL32P28 (ribosomal protein L32 pseudogene 28)
- SORBS2 (sorbin and SH3 domain containing 2)
- SPRY2 (sprouty RTK signaling antagonist 2)
- TBCD (tubulin folding cofactor D)
- TMSB4XP2 (TMSB4X pseudogene 2)
- TNKS (tankyrase)
- VPS13D (vacuolar protein sorting 13 homolog D)
- ZFPM1 (zinc finger protein, FOG family member 1)
